Organism: Homo sapiens
Source: miEAA, GO Annotations indirect mature

microRNAs (75):
hsa-miR-100-5p hsa-miR-1267 hsa-miR-1277-5p hsa-miR-129-5p hsa-miR-1323 hsa-miR-148b-3p hsa-miR-182-3p hsa-miR-190a-3p hsa-miR-2110 hsa-miR-221-3p hsa-miR-26a-1-3p hsa-miR-26a-5p hsa-miR-26b-5p hsa-miR-3150a-3p hsa-miR-3163 hsa-miR-329-3p hsa-miR-329-5p hsa-miR-335-5p hsa-miR-340-5p hsa-miR-362-3p hsa-miR-367-5p hsa-miR-3672 hsa-miR-375-3p hsa-miR-377-5p hsa-miR-3941
hsa-miR-410-3p hsa-miR-4260 hsa-miR-4271 hsa-miR-4423-5p hsa-miR-450a-2-3p hsa-miR-4524a-3p hsa-miR-4725-3p hsa-miR-4734 hsa-miR-4789-3p hsa-miR-4789-5p hsa-miR-4797-5p hsa-miR-5002-5p hsa-miR-5007-5p hsa-miR-5011-5p hsa-miR-505-3p hsa-miR-548a-3p hsa-miR-548ac hsa-miR-548ae-3p hsa-miR-548ah-3p hsa-miR-548aj-3p hsa-miR-548am-3p hsa-miR-548aq-3p hsa-miR-548ar-3p hsa-miR-548az-3p hsa-miR-548bb-3p
hsa-miR-548d-3p hsa-miR-548e-3p hsa-miR-548f-3p hsa-miR-548h-3p hsa-miR-548j-3p hsa-miR-548o-3p hsa-miR-548x-3p hsa-miR-548z hsa-miR-551b-5p hsa-miR-5572 hsa-miR-5582-3p hsa-miR-593-3p hsa-miR-603 hsa-miR-6086 hsa-miR-6501-5p hsa-miR-655-5p hsa-miR-6763-5p hsa-miR-6780b-5p hsa-miR-6810-5p hsa-miR-6857-5p hsa-miR-6864-3p hsa-miR-744-3p hsa-miR-8055 hsa-miR-8485 hsa-miR-96-3p

microRNA set: positive regulation of secretion (GO:0051047)
